Organism: Homo sapiens
Source: Harmonizome dataset GO Biological Process Annotations 2025
Set type: biological process
Association: gene-biological process associations from curated gene annotations
Measurement: association by literature curation

Genes (22):
NANOS3, NOTCH1, TNFRSF1A, BMP4, JAG1, BMPR2, ADAMTS19, HEY2, TGFB2, ROBO1, HEY1, ROBO2, ADAMTS5, HEYL, RBPJ, SLIT2, STRA6, NFATC1, SMAD2, NOTCH2, SMAD6, TNFRSF1B

Gene list: pulmonary valve development
Link: http://amigo.geneontology.org/amigo/term/GO:0003177
